Transcription factor: JUND (JunD proto-oncogene, AP-1 transcription factor subunit)
Species: Homo sapiens
Database: DoRothEA
Confidence scale: A (highest, curated) to E (lowest, predicted from motifs or co-expression)

Confidence A, negative mode of regulation (2):
- ITGAV (integrin subunit alpha V)
- ITGB3 (integrin subunit beta 3)

Confidence A, positive mode of regulation (17):
- CCL5 (C-C motif chemokine ligand 5)
- CCR4 (C-C motif chemokine receptor 4)
- CD40LG (CD40 ligand)
- CLU (clusterin)
- CSTA (cystatin A)
- FOSL1 (FOS like 1, AP-1 transcription factor subunit)
- GADD45A (growth arrest and DNA damage inducible alpha)
- IL3 (interleukin 3)
- IL6 (interleukin 6)
- IVL (involucrin)
- MMP13 (matrix metallopeptidase 13)
- MYB (MYB proto-oncogene, transcription factor)
- NOS2 (nitric oxide synthase 2)
- NQO2 (N-ribosyldihydronicotinamide:quinone dehydrogenase 2)
- PLAUR (plasminogen activator, urokinase receptor)
- SOX4 (SRY-box transcription factor 4)
- TGFB1 (transforming growth factor beta 1)
